Transcription factor: TFE3 (transcription factor binding to IGHM enhancer 3)
Species: Homo sapiens
Database: ChEA3 tissue library, circulatory
Content: genes co-expressed with the factor in samples of this tissue

Co-expressed genes (300):
ASCC2, GRINA, ZNF777, APC2, AKT1S1, SUPT5H, SCAF1, TICAM1, SSH3, RBCK1, ATP6V0C, HM13, MLF2, KLF16, SCAMP4, CCDC9, TAF6, ZFAND3, SLC35C1, ZYX, SRM, R3HDM4, OTUD5, TBC1D25, EEFSEC,
ZNF319, BCL9L, SORBS3, PPP6R1, TESK1, KCTD13, RHBDD2, KLC2, TRIP6, MAPK7, FAM86C1P, NRSN2, PI4K2A, SLC38A12, LMF2, EMD, NR1D1, CEP170B, TPD52L2, MANBAL, SLC25A22, NFKB2, SIRT6, VPS37C, GSK3A,
SGTA, MAP7D1, CLPTM1, RUSF1, CDKN2A, ZSCAN12P1, KCTD5, CSNK1D, IQSEC2, CFAP410, UBAP1, CUEDC1, MRPL4, NAPA, ALG3, LY6E, COTL1, BSG, LASP1, SCAMP3, NCKIPSD, ARHGDIA, ZC3H3, NCDN, BCL3,
LDOC1, SNX8, TMCO4, RASSF1, SHBG, PCBP4, PLEKHM2, SUPT6H, SYDE1, PIGT, TMEM222, JOSD2, CYB561D1, PRCC, DOHH, PRKCD, NSMF, GDI1, ZNF408, PSMF1, FBXO17, SLC52A2, ARHGAP39, HPX, TRMT61A,
CDK20, CRAT, PMM1, PPDPF, GPR137, ATIC, PPP1R12C, TAB1, TNFRSF12A, FKBP8, RTL8A, POLDIP2, ERCC2, PORCN, RP4-740C4.5, ATP13A1, ZNF628, RHBDD3, SCYL1, DNAJB2, FBXO41, CCDC124, PRKRIP1, NOL6, SDF4,
NCOR2, NCLN, VSIG10L, PARP3, SF3B4, ZER1, PTPA, POLR2E, ATG13, GNB2, AIFM2, AP5Z1, EMC6, PRAF2, FAM86EP, TRIP10, SRPRA, ARAF, KPTN, PLOD3, GUCA1B, PEX14, WDR45B, CRTC2, WIZ,
C11orf68, SLC66A1, MFSD12, RUSC2, RMDN3, MYDGF, UBE2J2, SACK1G, ASMTL, CIZ1, PIK3R2, CCDC137, FBRS, PRICKLE3, RING1, ZNF865, SIX5, UCK1, RELA, TOM1, RP5-1187M17.10, MAP3K10, TMED9, DRAP1, RBM42,
UBE2Z, FAAP20, ICAM1, TXNDC11, MAPRE3, CLASRP, C17orf100, ELK1, TSSK6, VARS1, MBD1, METAP1D, CNPPD1, STXBP2, YBEY, ARFGAP1, AC005077.14, ABCB8, GALNS, PISD, GLIS2, MYBBP1A, TBC1D17, SART1, SMOX,
AOC2, REM2, ANO7L1, ZFP41, STUB1, DNPEP, SPSB2, NDOR1, ZNF837, VPS25, BET1L, P4HB, KTI12, NPHP4, POLR3H, PFN1, TRIM11, DDRGK1, STRN4, MRPL12, SRC, SLC3A2, ASB6, HIRA, ATP5MF-PTCD1,
FDX2, EHD1, MED16, UBALD1, CTSA, MIER2, ZNF598, PPRC1, TRAPPC1, GPAA1, REXO4, CAPNS1, RAVER1, CYB5R3, SLC4A2, COPS7A, TBC1D10A, OGFR, SBNO2, CC2D1A, SLC25A28, CHERP, U2AF2, RNF126, ZFPL1,
KIF7, RHOT2, KDELR1, BCL2L1, ZNF316, SNAPC2, SH2D5, SIGMAR1, BORCS8-MEF2B, MTX1, MGRN1, PLEKHN1, TM9SF4, REEP6, NOC4L, CAMTA2, PPAN-P2RY11, ZFPM1, CNOT3, SMAD3, MORN4, SLC39A3, PLPPR2, YKT6, HCN2,
POM121C, MAP2K2, TOB2P1, TATDN2, DCAF4, GMEB2, OSGIN1, SLC61A1, DNTTIP1, ARTN, PPP1R18, XAB2, TWNK, COPE, EPS8L2, RELB, RAB5C, ASIC1, CBX8, ZSWIM9, STX5, MDH2, DPY19L2P5, KRT8P12, TRIM26
